Organism: Homo sapiens
Source: Enrichr library Tabula Sapiens
Set type: marker genes of a cell type
Resource: https://tabula-sapiens-portal.ds.czbiohub.org/

Genes (100):
- ACTG1 (actin gamma 1)
- B2M (beta-2-microglobulin)
- BTG1 (BTG anti-proliferation factor 1)
- CD74 (CD74 molecule)
- EEF1A1 (eukaryotic translation elongation factor 1 alpha 1)
- EEF1B2 (eukaryotic translation elongation factor 1 beta 2)
- EIF1 (eukaryotic translation initiation factor 1)
- FAU (FAU ubiquitin like and ribosomal protein S30 fusion)
- FTH1 (ferritin heavy chain 1)
- FTL (ferritin light chain)
- GAPDH (glyceraldehyde-3-phosphate dehydrogenase)
- H3-3B (H3.3 histone B)
- HLA-B (major histocompatibility complex, class I, B)
- HLA-DPA1 (major histocompatibility complex, class II, DP alpha 1)
- HLA-DRA (major histocompatibility complex, class II, DR alpha)
- HSP90AA1 (heat shock protein 90 alpha family class A member 1)
- HSP90AB1 (heat shock protein 90 alpha family class B member 1)
- HSPA1A (heat shock protein family A (Hsp70) member 1A)
- JUND (JunD proto-oncogene, AP-1 transcription factor subunit)
- MT-ATP6 (mitochondrially encoded ATP synthase 6)
- MT-CO1 (mitochondrially encoded cytochrome c oxidase I)
- MT-CO2 (mitochondrially encoded cytochrome c oxidase II)
- MT-CO3 (mitochondrially encoded cytochrome c oxidase III)
- MT-CYB (mitochondrially encoded cytochrome b)
- MT-ND2 (mitochondrially encoded NADH dehydrogenase 2)
- MT-ND3 (mitochondrially encoded NADH dehydrogenase 3)
- MT-ND4 (mitochondrially encoded NADH dehydrogenase 4)
- NACA (nascent polypeptide associated complex subunit alpha)
- PFN1 (profilin 1)
- PPIA (peptidylprolyl isomerase A)
- PTMA (prothymosin alpha)
- RACK1 (receptor for activated C kinase 1)
- RPL10A (ribosomal protein L10a)
- RPL11 (ribosomal protein L11)
- RPL12 (ribosomal protein L12)
- RPL13A (ribosomal protein L13a)
- RPL14 (ribosomal protein L14)
- RPL15 (ribosomal protein L15)
- RPL18 (ribosomal protein L18)
- RPL18A (ribosomal protein L18a)
- RPL19 (ribosomal protein L19)
- RPL21 (ribosomal protein L21)
- RPL23A (ribosomal protein L23a)
- RPL26 (ribosomal protein L26)
- RPL27 (ribosomal protein L27)
- RPL27A (ribosomal protein L27a)
- RPL28 (ribosomal protein L28)
- RPL29 (ribosomal protein L29)
- RPL3 (ribosomal protein L3)
- RPL30 (ribosomal protein L30)
- RPL32 (ribosomal protein L32)
- RPL34 (ribosomal protein L34)
- RPL35 (ribosomal protein L35)
- RPL35A (ribosomal protein L35a)
- RPL36 (ribosomal protein L36)
- RPL37 (ribosomal protein L37)
- RPL37A (ribosomal protein L37a)
- RPL39 (ribosomal protein L39)
- RPL41 (ribosomal protein L41)
- RPL5 (ribosomal protein L5)
- RPL6 (ribosomal protein L6)
- RPL7A (ribosomal protein L7a)
- RPL8 (ribosomal protein L8)
- RPL9 (ribosomal protein L9)
- RPLP0 (ribosomal protein lateral stalk subunit P0)
- RPLP1 (ribosomal protein lateral stalk subunit P1)
- RPLP2 (ribosomal protein lateral stalk subunit P2)
- RPS11 (ribosomal protein S11)
- RPS13 (ribosomal protein S13)
- RPS14 (ribosomal protein S14)
- RPS15 (ribosomal protein S15)
- RPS15A (ribosomal protein S15a)
- RPS16 (ribosomal protein S16)
- RPS18 (ribosomal protein S18)
- RPS19 (ribosomal protein S19)
- RPS2 (ribosomal protein S2)
- RPS20 (ribosomal protein S20)
- RPS21 (ribosomal protein S21)
- RPS23 (ribosomal protein S23)
- RPS24 (ribosomal protein S24)
- RPS25 (ribosomal protein S25)
- RPS26 (ribosomal protein S26)
- RPS27 (ribosomal protein S27)
- RPS27A (ribosomal protein S27a)
- RPS28 (ribosomal protein S28)
- RPS29 (ribosomal protein S29)
- RPS3 (ribosomal protein S3)
- RPS3A (ribosomal protein S3A)
- RPS4X (ribosomal protein S4 X-linked)
- RPS5 (ribosomal protein S5)
- RPS6 (ribosomal protein S6)
- RPS7 (ribosomal protein S7)
- RPS8 (ribosomal protein S8)
- RPS9 (ribosomal protein S9)
- RPSA (ribosomal protein SA)
- TMSB10 (thymosin beta 10)
- TMSB4X (thymosin beta 4 X-linked)
- TPT1 (tumor protein, translationally-controlled 1)
- UBA52 (ubiquitin A-52 residue ribosomal protein fusion product 1)
- VIM (vimentin)

Gene set: Bladder-b Cell
